# tricarboxylic acid cycle

Organism: Drosophila melanogaster
Source: Gene Ontology annotations
Aspect: biological process
Evidence codes: IBA biological aspect of ancestor; IDA direct assay; IEA electronic annotation; IMP mutant phenotype; ISS sequence or structural similarity; NAS non-traceable author statement; TAS traceable author statement

A nearly universal metabolic pathway in which the acetyl group of acetyl coenzyme A is effectively oxidized to two CO2 and four pairs of electrons are transferred to coenzymes. The acetyl group combines with oxaloacetate to form citrate, which undergoes successive transformations to isocitrate, 2-oxoglutarate, succinyl-CoA, succinate, fumarate, malate, and oxaloacetate again, thus completing the cycle. In eukaryotes the tricarboxylic acid is confined to the mitochondria. See also glyoxylate cycle.

Genes annotated directly (23):
- CG1544 (uncharacterized protein): involved in, NAS PMID:37272588
- CG32026 (uncharacterized protein): involved in, ISS; IBA
- CG33791 (uncharacterized protein): involved in, NAS PMID:37272588; ISS; IBA
- CG3483 (uncharacterized protein): involved in, ISS; IBA
- CG5214 (uncharacterized protein): involved in, IMP PMID:25126791; NAS PMID:37272588; TAS PMID:37272588; IEA; 2 more
- Dld: involved in, NAS PMID:37272588; TAS PMID:37272588
- Idh3a (Isocitrate dehydrogenase 3a): involved in, NAS PMID:28104670; IMP PMID:29281828; IEA; ISS; 1 more
- Idh3b (Isocitrate dehydrogenase 3b): involved in, IMP PMID:28104670; NAS PMID:28104670; IEA; IBA
- Idh3g (Isocitrate dehydrogenase (NAD(+)) 3 non-catalytic subunit gamma): involved in, NAS PMID:28104670; IEA; ISS; IBA
- mAcon1 (Mitochondrial aconitase 1): involved in, IMP PMID:23438437; IEA; IBA
- Mdh2 (Malate dehydrogenase 2): involved in, IDA PMID:20063412; IEA; IBA
- Ogdh (Oxoglutarate dehydrogenase): involved in, IMP PMID:28017472; IMP PMID:37272588; NAS PMID:37272588; IBA
- Scsalpha1 (Succinyl-coenzyme A synthetase alpha subunit 1): involved in, IMP PMID:28017724; IBA; IEA
- Scsalpha2 (Succinyl-coenzyme A synthetase alpha subunit 2): involved in, IBA; IEA
- ScsbetaA (Succinyl-coenzyme A synthetase beta subunit, ADP-forming): involved in, IMP PMID:28017724; IEA; ISS; IBA
- ScsbetaG (Succinyl-coenzyme A synthetase beta subunit, GDP-forming): involved in, IMP PMID:28017724; IEA; IBA
- SdhA (Succinate dehydrogenase, subunit A (flavoprotein)): involved in, TAS PMID:24954416; IEA
- SdhAL (Succinate dehydrogenase, subunit A (flavoprotein)-like): involved in, IEA
- SdhB (Succinate dehydrogenase, subunit B (iron-sulfur)): involved in, TAS PMID:24954416; IEA
- SdhBL (Succinate dehydrogenase, subunit B (iron-sulfur)-like): involved in, IEA
- SdhC (Succinate dehydrogenase, subunit C): involved in, TAS PMID:24954416; IEA
- SdhCL (Succinate dehydrogenase, subunit C-like): involved in, IEA
- SdhD (Succinate dehydrogenase, subunit D): involved in, TAS PMID:24954416; ISS; IBA; IEA

Genes annotated directly: involved in, IBA (6):
- CG12895 (uncharacterized protein)
- CG14740 (uncharacterized protein)
- CG14757 (uncharacterized protein)
- CG7755 (uncharacterized protein)
- Idh (Isocitrate dehydrogenase)
- Mdh1 (Malate dehydrogenase 1)

Genes annotated directly: involved in, IEA; ISS; IBA (4):
Fum1, Fum2, kdn, mAcon2

Genes annotated directly: involved in, IEA; IBA (4):
CG10748 CG10749 Fum3 Fum4

Complexes and other annotated entities (4):
- Mitochondrial 2-oxoglutarate dehydrogenase complex, CG33791 variant: involved in, NAS PMID:37272588
- Mitochondrial 2-oxoglutarate dehydrogenase complex, ODGH variant: involved in, NAS PMID:37272588
- Mitochondrial 2-oxoglutarate dehydrogenase complex,CG1544 variant: involved in, NAS PMID:37272588
- Mitochondrial isocitrate dehydrogenase complex (NAD+): involved in, NAS PMID:28104670

Identifier: GO:0006099
Synonyms: citric acid cycle; Krebs cycle; oxidative TCA cycle; TCA cycle
Parent terms: is a primary metabolic process; part of aerobic respiration
Child terms with annotated genes: 2-oxoglutarate decarboxylation to succinyl-CoA (4)
